Organism: Rattus norvegicus
Source: miEAA, MNDR mature

microRNAs (1):
rno-miR-199a-5p

microRNA set: Autosomal dominant polycystic kidney disease
